Gene list: abnormal organ of corti supporting cell number
Species: Mus musculus (genes given as human orthologs)
Database: Harmonizome dataset MPO Gene-Phenotype Associations
Description: abnormal number of the highly differentiated epithelial cells with distinctive morphological features which surround the hair cells in the organ of Corti (Mammalian Phenotype Ontology, MP_0004496)
Link: http://www.informatics.jax.org/searches/Phat.cgi?id=MP:0004496
Set type: phenotype
Association: gene-phenotype associations from phenotyping studies of knockout mice
Measurement: association by various assays depending on phenotype

Genes (8):
- JAG2 (jagged canonical Notch ligand 2)
- ATP2B2 (ATPase plasma membrane Ca2+ transporting 2)
- FGF20 (fibroblast growth factor 20)
- KCNQ1 (potassium voltage-gated channel subfamily Q member 1)
- FGFR1 (fibroblast growth factor receptor 1)
- CDKN1B (cyclin dependent kinase inhibitor 1B)
- SLC12A2 (solute carrier family 12 member 2)
- POU4F3 (POU class 4 homeobox 3)
